Organism: Homo sapiens
Source: Enrichr library ARCHS4 Tissues
Set type: genes most highly and specifically expressed in a cell line or tissue across uniformly processed public RNA-seq samples
Resource: http://amp.pharm.mssm.edu/archs4

Genes (2315):
A4GALT, AADACP1, ABCA1, ABCA12, ABCA2, ABCA3, ABCA4, ABCG4, ABHD16B, ABHD8, ABI3BP, ABL1, ABLIM2, ABLIM3, ABTB2, ACADL, ACER2, ACKR3, ACOX2, ACSF2, ACSS3, ACTBL2, ACTL10, ACTN4, ACVR1,
ACVRL1, ADAM15, ADAM20, ADAM20P1, ADAM21, ADAM9, ADAMTS1, ADAMTS12, ADAMTS15, ADAMTS3, ADAMTS5, ADAMTS9, ADAT3, ADCY6, ADCY9, ADGRA2, ADGRB2, ADGRF5, ADGRG1, ADGRL2, ADGRL4, ADIG, ADIRF, ADORA1, AFAP1,
AFAP1L1, AFAP1L2, AFDN, AFF1, AGER, AGPAT2, AGRN, AGTR1, AHCYL2, AHNAK, AHNAK2, AIF1L, AJUBA, AK8, ALDH1A3, ALDH3B2, ALDH7A1P1, ALG12, ALK, ALKAL1, ALKAL2, ALOXE3, ALS2CL, ALX3, AMBRA1,
AMDHD2, AMELX, AMH, AMIGO1, AMOTL1, AMOTL2, ANGPTL1, ANGPTL2, ANGPTL4, ANGPTL7, ANGPTL8, ANKDD1B, ANKRD18A, ANKRD20A8P, ANKRD33, ANKRD52, ANKRD53, ANKRD61, ANKS6, ANO1, ANO2, ANOS1, ANTXR1, ANXA3, ANXA9,
AOC3, AOX1, AP1M2, APH1A, APLN, APLNR, APP, AQP1, AQP5, ARAP2, ARAP3, ARC, ARF1P2, ARFGEF2, ARG2, ARHGAP10, ARHGAP20, ARHGAP23, ARHGAP24, ARHGAP29, ARHGAP31, ARHGAP36, ARHGAP39, ARHGAP42, ARHGAP44,
ARHGAP6, ARHGEF10L, ARHGEF11, ARHGEF12, ARHGEF16, ARHGEF17, ARHGEF19, ARHGEF25, ARHGEF28, ARHGEF33, ARHGEF34P, ARHGEF35, ARHGEF37, ARHGEF40, ARHGEF5, ARL14EPL, ARL4D, ARMC5, ARMCX2, ARRDC4, ARVCF, ASAP2, ASAP3, ASB9P1, ASCL5,
ASPG, ASPNAT, ASS1, ATF3, ATN1, ATOH8, ATP10D, ATP11A, ATP13A3, ATP13A4, ATP13A5, ATP1A1, ATP1B1, ATP2C2, ATP4B, ATP5PBP5, ATP8A1, ATP8A2P2, ATP8B1, ATP9A, ATRN, ATXN1L, AVPR1A, AZIN2, B3GNT9,
B4GALNT3, B4GALT2, B9D1, BACE2, BAG3, BAHD1, BAIAP2, BAIAP2L1, BAK1P2, BBOF1, BBOX1, BBS12, BBS9, BCAM, BCAR1, BCAR3, BCL2, BCL2L2, BCL6B, BCORL1, BDKRB2, BDNF, BEND3P3, BEND7, BEND7P1,
BFSP1, BGLAP, BGN, BHLHE41, BICDL2, BIRC7, BLID, BMF, BMP1, BMP2, BMP2KL, BMP4, BMP8A, BMP8B, BMS1P22, BNC1, BNIP3P15, BNIP3P18, BNIP3P30, BNIP3P39, BNIP3P40, BNIP3P42, BOC, BOK, BOP1,
BPIFB9P, BRD7P4, BRPF3, BSNDP2, BSPRY, BTC, C1GALT1C1L, C1orf116, C1QL4, C1QTNF1, C1QTNF5, C1QTNF7, C2CD4C, C4A, C4B, C4B_2, CA11, CA3, CAB39L, CABLES1, CACFD1, CACNA1H, CACNA1I, CACNB1, CADPS2,
CALCA, CALR, CAMSAP2, CAMSAP3, CAND2, CAPG, CARD10, CARNS1, CASKIN2, CASP12, CASR, CASTOR1, CAV1, CAV2, CAVIN1, CBARP, CBX7, CCDC102A, CCDC106, CCDC110, CCDC134, CCDC150P1, CCDC183, CCDC187, CCDC61,
CCDC71, CCDC74B, CCDC8, CCDC85A, CCDC87, CCL14, CCL21, CCM2L, CCN1, CCN2, CCN3, CCNA1, CCNB2P1, CCND1, CCNL2P1, CCNO, CCNP, CD164L2, CD24, CD24P4, CD276, CD9, CDC42BPB, CDC42BPG, CDC42EP1,
CDC42EP4, CDC42EP5, CDC50B, CDH1, CDH16, CDH24, CDH5, CDK20, CDKL2, CDKN1A, CDR2, CDS1, CDSN, CEBPB, CEBPD, CELSR2, CEMIP, CENPB, CEP170B, CFAP43, CFAP46, CFAP47, CFAP53, CFAP91, CFB,
CFH, CGB7, CGN, CGNL1, CHAD, CHCHD4P5, CHIA, CHIC1, CHMP4BP1, CHPF, CHPF2, CHRDL1, CHRFAM7A, CHRNA4, CHRNA9, CHST1, CHST15, CHST3, CHSY3, CIB4, CIC, CICP14, CILP2, CIMAP3, CITED1,
CITED2, CKMT2, CKS1BP3, CLCF1, CLCN4, CLCN7, CLCNKA, CLCNKB, CLDN1, CLDN16, CLDN23, CLDN24, CLDN3, CLDN4, CLDN5, CLDN7, CLDN8, CLDN9, CLEC14A, CLIC3, CLIC5, CLIC6, CLIP4, CLPB, CLPTM1,
CLSTN3, CLTCL1, CLU, CLUH, CMTM1, CMTM4, CMTM8, CMYA5, CNKSR1, CNNM3, CNNM4, CNOT12, CNTN5, CNTN6, CNTNAP3P1, COBL, COL10A1, COL11A2, COL12A1, COL13A1, COL14A1, COL15A1, COL16A1, COL17A1, COL18A1,
COL1A1, COL1A2, COL23A1, COL25A1, COL3A1, COL4A1, COL4A2, COL4A3, COL4A4, COL4A5, COL5A1, COL5A2, COL6A1, COL6A2, COL6A6, COL8A2, COLEC10, COPZ2, CORO6, COX4I2, COX5BP2, COX6A1P2, COX7A1, COX7A2P1, COXFA4L2,
CPE, CPLANE2, CPQ, CPTP, CPZ, CRABP2, CRACDL, CRACR2B, CRAT, CRB3, CRELD1, CRIP2, CRIPTOP7, CRLF1, CRTAC1, CRYAB, CRYBB3, CRYBG3, CRYGN, CRYZP1, CSAG1, CSAG2, CSGALNACT1, CSPG4, CSPG4P10,
CSPG4P11, CSPG4P13, CSRNP1, CST4, CST6, CT62, CTAG2, CTAGE15, CTAGE4, CTAGE8, CTBP2P8, CTNNAL1, CTSB, CTSH, CTSO, CTSZ, CTTNBP2, CTU1, CTXN1, CUEDC1, CUL7, CUL9, CWH43, CXCL12, CYB561,
CYBRD1, CYCSP34, CYCSP38, CYP24A1, CYP26B1, CYP27B1, CYP39A1, CYP4F32P, CYP4F35P, CYP51A1P3, CYP7B1, CYRIA, CYS1, CYTH3, DAB2IP, DAPK3, DAPL1, DCDC2, DCDC2B, DDR1, DDX18P1, DDX31, DDX3P1, DDX43P1, DENND2B,
DEPTOR, DEXI, DGCR2, DGKI, DHH, DHRS3, DHX34, DIDO1, DIO2, DISP1, DKK3, DLG3, DLG5, DLL4, DLX3, DMKN, DMPK, DMRT3, DMRTA1, DMTN, DNAAF11, DNAAF19, DNAAF3, DNAH11, DNAH5,
DNAH6, DNAI7, DNAJB1P1, DNAJB2, DNAJC19P5, DNAJC22, DNAL4, DNALI1, DNASE1L1, DNASE1L2, DND1P1, DNM1P47, DNMBP, DOCK1, DOCK3, DOCK6, DOCK9, DOK7, DPP4, DPP7, DPT, DPY19L1P2, DPY19L2P1, DPY19L2P3, DRC10,
DRC11, DRC4, DRICH1, DSG2, DSP, DTNB, DTX3, DUOX1, DUOX2, DUOXA1, DUOXA2, DUSP14, DUSP15, DUSP8P1, DUSP8P5, DUTP7, DUX4L27, DUXAP8, DUXB, DVL1, DYNC2H1, DYNC2I2, DYNLT4, DYRK1B, DYRK3,
DYSF, DZIP1L, E4F1, EBAG9P1, EBF4, ECE1, ECHDC3, ECI1, ECM1, ECM2, ECSCR, EDA, EDA2R, EDN2, EDNRA, EEF2, EEIG1, EFCAB13, EFEMP1, EFEMP2, EFNA1, EFNB1, EFNB2, EGFLAM, EGFR,
EGLN3P1, EGR2, EHF, EIF2AK3, ELMO3, ELOA2, ELOA3BP, ELOA3DP, ELOA3P, ELOVL7, EMP1, ENDOD1, ENG, ENKD1, ENO4, ENPEP, ENPP1, ENPP5, ENPP7P10, ENPP7P11, ENPP7P12, ENPP7P4, ENPP7P7, ENTPD8, ENTREP1,
ENTREP2, EPAS1, EPB41L1, EPB41L4B, EPB41L5, EPCAM, EPDR1, EPGN, EPHA2, EPHA3, EPHA5, EPHA6, EPHX1, EPN3, EPOR, EPPK1, EPS8, EPS8L1, EPS8L2, ERBB2, ERF, ERFE, ERMP1, ERRFI1, ESAM,
ESM1, ESPNP, ESR1, ESRP1, ESRP2, ESRRG, ESYT3, ETNK2, ETV4, ETV5, EVA1A, EVA1B, EVC, EVC2, EVI5L, EVPL, EVPLL, EXOC3L1, EXT1, EYA2, EYA4, FAAH2, FABP4, FAM110C, FAM13A,
FAM167A, FAM167B, FAM171A2, FAM174B, FAM184A, FAM186B, FAM187A, FAM199X, FAM204CP, FAM20A, FAM229A, FAM53A, FAM53B, FAM90A25P, FANK1, FAT1, FAT2, FAT4, FATE1, FBF1, FBLN1, FBN1, FBN3, FBRS, FBXL13,
FBXL14, FBXL19, FBXO10, FBXO2, FCF1P5, FCGBP, FCN3, FDX1P1, FEM1AP2, FER1L6, FERMT1, FERP1, FEZF2, FGF1, FGF17, FGF7, FGFRL1, FHDC1, FHIP1A, FHL1, FHL5, FHOD3, FIBCD1, FIGNL2, FKBP10,
FLG, FLNA, FLNB, FLNC, FLRT1, FLRT3, FLT4, FMNL2, FMOD, FN1, FNDC1, FNDC4, FOLR1, FOXC1, FOXE1, FOXO6, FOXP4, FOXQ1, FOXS1, FRAS1, FREM2, FRMD3, FSCN1P1, FSCN2, FSTL1,
FSTL3, FTLP14, FUCA1, FURIN, FYCO1, FZD1, FZD4, FZD6, FZD8, FZR1, G0S2, GAA, GABRE, GADD45B, GAL3ST3, GALNT12, GALNT18, GALNT3, GAPDHP16, GAPDHP49, GAS2L1, GAS6, GATA6, GBP1, GCM2,
GCNT1, GCNT1P1, GCSAM, GDF15, GEM, GFRA2, GFRA4, GGN, GGT2P, GGT3P, GGT7, GGT8P, GGTLC1, GGTLC3, GGTLC5P, GIPC1, GJA1, GJA1P1, GJA3, GJA4, GJA5, GJB3, GJC2, GJD3, GLI3,
GLIS2, GLIS3, GLRB, GLT8D2, GMEB2, GNA14, GNAT3, GNG12, GNRHR, GOLGA2P7, GOLGA8H, GOLGA8IP, GOLGA8J, GOLGA8K, GOLGA8M, GOLGA8N, GOLGA8Q, GOLGA8T, GOLT1A, GPAA1P1, GPAM, GPAT3, GPC1, GPD1L, GPER1,
GPNMB, GPR107, GPR135, GPR142, GPR176, GPR32, GPR39, GPR61, GPR75, GPR79P, GPRASP1, GPRASP2, GPRASP3P1, GPRC5A, GPRC5B, GPRC5C, GPRC5D, GPRIN2, GPX3, GRAMD2B, GRB7, GREB1L, GRHL2, GRHL3, GRID1,
GRID2IP, GRIK5, GRIN2C, GRIP1, GRK1, GRP, GSDME, GTF2H4, GTF2IRD1, GTF3C1, GUCY1A2, GXYLT2, H1-2, H2AC13, H2AC15, H2AC16, H2AC21, H2AC4, H2AC7, H2AC8, H2BC10, H2BC13, H2BC18, H2BC4, H2BC5,
H2BP1, H2BP2, H3C1, H3C10, H3C13, H3C14, H3C15, H3C3, H3C7, H3C8, H3P4, H4C1, H4C11, H4C2, H4C4, H4C5, H4C6, H4C8, HAS3, HBEGF, HCG22, HCG4, HCG4P7, HCG9P5, HDAC11,
HDAC1P1, HEG1, HELZ2, HES1, HES4, HES7, HEXIM2, HEYL, HGD, HHAT, HHATL, HHEX, HHIPL2, HIP1R, HIRA, HKDC1, HMCN1, HMGB1P7, HMGB3P14, HMGB3P9, HMGN1P7, HMGXB3, HNRNPA1P29, HNRNPCP7, HNRNPLP2,
HNRNPMP1, HOMER3, HOOK1, HOXD8, HPN, HRNR, HS1BP3, HSD11B2, HSD17B14, HSD17B6, HSD3BP5, HSF4, HSFX1, HSPA12A, HSPA12B, HSPB7, HSPB8, HSPD1P11, HSPG2, HTR2B, HTRA1, HYAL2, HYDIN2, HYI, ID1,
ID3, ID4, IDUA, IER3, IER5L, IFNE, IFNLR1, IFNWP19, IFT140, IFT70A, IFT70B, IGFALS, IGFBP3, IGFBP4, IGFBP5, IGFBP6, IGFBPL1, IGFL3, IGFN1, IGHG1, IGHG4, IGHJ4, IGIP, IGSF1, IGSF3,
IGSF9B, IKZF2, IL11RA, IL13RA1, IL13RA2, IL17RC, IL1R1, IL22RA1, IL33, IL33R, IL34, IL36R, IL36RN, IL6, IL6ST, ILDR1, ILF2P1, IMPG1, INCENP, INHA, INHBB, INO80B, INPP5J, INPPL1, INSYN2A,
INTS1, IP6K3, IPMK, IPO13, IQCH, IQSEC2, IQUB, IRF2BP1, IRF6, IRS1, IRS4, IRX3, ISLR, ISM1, ISOC2, ISY1-RAB43, ITGA2, ITGA3, ITGA9, ITGAV, ITGB3, ITGB4, ITGB5, ITGB6, ITGBL1,
ITPKC, ITPR1, ITPR3, IYD, JADE2, JADE3, JAG1, JAG2, JCAD, JPH2, JUN, JUNB, JUP, KAAG1, KANK3, KATNIP, KAZALD1, KBTBD11-OT1, KCNAB1, KCNC3, KCNIP3, KCNJ12, KCNJ13, KCNJ16, KCNK1,
KCNK13, KCNK15, KCNK5, KCNQ1, KCNQ5, KCTD14, KDELR3, KDF1, KDM5C, KDR, KIAA0753, KIAA1217, KIAA1671, KIF12, KIF13A, KIF13B, KIF16B, KIF1C, KIF24, KIF26B, KIF7, KIFC2, KIFC3, KIRREL1, KL,
KLC2, KLF17P2, KLF5, KLF9, KLHDC7A, KLHDC8B, KLHDC9, KLHL11, KLHL14, KLHL17, KLRG2, KNDC1, KNOP1P2, KRABD3, KRT18, KRT18P13, KRT18P31, KRT18P57, KRT18P60, KRT18P63, KRT18P7, KRT19, KRT19P2, KRT27, KRT7,
KRT8, KRT80, KRT81, KRT83, KRT85, KRT86, KRT87P, KRT89P, KRTAP2-3, LAMA3, LAMA5, LAMB1, LAMB2, LAMB3, LAMC1, LAMC2, LARGE2, LARP6, LATS2, LAYN, LCA5, LCN10, LCN12, LCN1P1, LCN6,
LDB1, LDHAL6B, LDHD, LEMD1, LEMD2, LENEP, LETM1P2, LGALS3BP, LGI3, LGR4, LIF, LIFR, LIMCH1, LIMS4, LINGO4, LIPG, LMF2, LMNA, LMNTD2, LMO7, LMOD1, LMTK2, LMTK3, LNP1, LNX1,
LONRF2, LONRF2P1, LONRF3, LOXL1, LOXL4, LPCAT2, LPL, LRIG3, LRP11, LRP1B, LRP2, LRP3, LRP4, LRP5, LRP5L, LRP6, LRRC1, LRRC14, LRRC15, LRRC24, LRRC52, LRRC61, LRRC73, LRRC75B, LRRC8E,
LRRK2, LSR, LTBP2, LTBP4, LURAP1, LVRN, LYNX1, LZTS2, MAB21L2, MACROD1, MAFB, MAFK, MAGEA11, MAGEA12, MAGEA2, MAGEA9B, MAGEB2, MAGEC3, MAGI3, MAL2, MALL, MAMDC2, MAMDC4, MANEAL, MAOA,
MAP3K6, MAPK15, MAPK4, MAPK6P3, MAPKAPK2, MAPRE3, MARCKSL1P1, MARK2P17, MARK2P8, MARK3P1, MAST2, MATN2, MBLAC1, MC1R, MCAM, MCC, MCIDAS, MDFI, ME1, ME3, MED28P3, MEDAG, MEGF8, MEI4, MEIS3P1,
MEIS3P2, MELTF, MEOX2, MEPCE, MERTK, MET, METRN, METRNL, METTL21AP1, METTL27, MEX3D, MFN2, MFSD6, MFSD6L, MGAT4B, MGP, MIB2, MICALL2, MID2, MIPEPP1, MIR1199, MITF, MKRN5P, MLLT1, MLPH,
MMP14, MMP15, MMP2, MMRN2, MNMIP1, MOB3C, MOCS1, MOGS, MPP2, MPP3, MPZL2, MRC2, MRGPRE, MROH1, MROH2A, MRPL50P2, MRPS15P1, MRPS6P2, MSANTD2, MST1, MST1L, MST1P2, MST1R, MTARC2, MTATP6P19,
MTCH1, MTCO1P1, MTCO1P28, MTCO3P19, MTCYBP32, MTND2P2, MTND4P32, MTND5P26, MTSS2, MTUS1, MUC15, MUC16, MUC20P1, MXRA5, MXRA7, MXRA8, MYBPC2, MYH14, MYL9, MYLIP, MYO1C, MYO1D, MYO5B, MYO5C, MYOF,
MZF1, NAA11, NAB2, NACC1, NAGLU, NAGS, NALF2, NAV2, NBL1, NCKIPSD, NCS1, NDOR1, NDRG1, NDST1, NEBL, NECAB3, NECTIN2, NECTIN3, NEK11, NEURL1B, NEURL2, NEURL4, NFATC4, NFIX, NFKBIL1,
NGEF, NGF, NGFR, NHERF2, NHSL3, NIBAN2, NID1, NID2, NINL, NKX2-1, NKX2-8, NLRP3P1, NLRP5, NLRX1, NME5, NMNAT1P1, NNMT, NOD1, NOP9, NOTCH2, NOTCH3, NOXA1, NPHP4, NPM2, NPNT,
NPR1, NPY1R, NR1D1, NR1D2, NR2F2, NR2F6, NR3C2, NR4A1, NRBP2, NRG1, NRG2, NT5C1B, NT5E, NTF4, NTN3, NTRK2, NUP62CL, NUS1P2, NUTM2A, NUTM2B, NUTM2D, NUTM2G, NXF2B, OBP2A, OBSCN,
OBSL1, OCA2, OCRL, ODAD2P1, ODAD3, ODAM, OFD1P17, OGDHL, OGN, OLFML2A, OLFML2B, OPLAH, OR2A1, OR2A13P, OR2A14, OR2A3P, OR2A42, OR2A7, OR2A9P, OR2AO1P, OR2B7P, OR2C3, OR2L8, OR4F21, OR4F3,
OR51B4, OR51B5, OR51I1, OR51K1P, OR51Q1, OR52B5P, OR52D1, OR5BK1P, OR6L2P, OR6R1P, OR7E102P, OR7E28P, OR7E91P, OR8T1P, OR9A3P, ORMDL3, OSCP1, OSGIN1, OSGIN2, OSMR, OSR1, OTOS, OTUB2, OVOL1, OVOL2,
OXCT2P1, P2RY2, P3H3, P4HTM, PABPC4L, PACSIN3, PAGE2, PAGE5, PAK6, PALLD, PALM2AKAP2, PALM3, PAPPA, PARD3, PARD3B, PARM1, PARP3, PAX1, PAX8, PAX9, PBX3, PBX4, PC, PCBP2P1, PCBP4,
PCDH1, PCDH12, PCDHA11, PCDHA12, PCDHA13, PCDHA14, PCDHAC1, PCDHAC2, PCDHB12, PCDHB15, PCDHB18P, PCDHB5, PCDHB8, PCDHGA11, PCDHGA12, PCDHGA2, PCDHGA3, PCDHGA4, PCDHGA7, PCDHGA9, PCDHGB1, PCDHGB2, PCDHGB3, PCDHGB4, PCDHGB5,
PCDHGB7, PCDHGB9P, PCDHGC3, PCDHGC5, PCED1CP, PCGF2, PCLO, PCP4, PCSK4, PDE10A, PDE1A, PDE2A, PDE5A, PDE8B, PDF, PDGFB, PDGFC, PDGFRB, PDGFRL, PDHA1P1, PDK4, PDLIM4, PEBP4, PELI3, PER1,
PER3, PERM1, PERP, PGAP3, PGAP6, PGF, PGR, PHB1P12, PHB1P13, PHEX, PHF1, PHF13, PHF2, PHKA1, PHLDA2, PHRF1, PI15, PI4K2A, PIEZO1, PIGQ, PITPNM3, PKD1P1, PKD1P5, PKHD1L1, PKMP3,
PKN3, PKNOX2, PKP3, PKP4, PLA1A, PLA2G3, PLA2G4F, PLA2R1, PLAT, PLAU, PLCB4, PLCG1, PLCG2, PLEC, PLEK2, PLEKHA4, PLEKHA7, PLEKHB1, PLEKHH1, PLEKHN1, PLK2, PLLP, PLOD2, PLPP1, PLPP3,
PLSCR4, PLVAP, PLXNA1, PLXNA2, PLXNB1, PLXNB2, PNPLA6, PNPLA7, PODXL, POFUT2, POLHP1, POLR3DP1, POR, PORCN, POSTN, POU2AF3, POU4F3, POU5F1P4, POU5F1P5, PPAN-P2RY11, PPARGC1A, PPFIBP2, PPIAP26, PPIC, PPL,
PPM1AP1, PPP1R13B, PPP1R14C, PPP1R16A, PPP1R26, PPP1R26P1, PPP1R3B, PPP1R8P1, PRB4, PRDM11, PRDM16, PRDM6, PRDX2P3, PRDX3P4, PRELID1P3, PRICKLE1, PRICKLE2, PRKAA2, PRKD1, PRKG1, PROB1, PROM2, PROS1, PROSER2, PRPF40B,
PRPS1P2, PRR12, PRR15, PRR15L, PRRG1, PRRG2, PRRX1, PRSS16, PRSS22, PRSS42P, PRSS44P, PRSS45P, PRSS46P, PRSS48, PRSS50, PRSS8, PRTG, PRX, PSG1, PSG3, PSG4, PSG6, PSG7, PSG8, PSG9,
PSMD10P1, PSORS1C1, PTCH2, PTCHD4, PTHLH, PTPDC1, PTPN13, PTPN21, PTPN23, PTPRB, PTPRF, PTPRG, PTPRK, PTPRM, PTPRQ, PTPRU, PVR, PWWP2B, PWWP3B, PXDC1, PXDNL, PYGB, PYGO1, PYGO2, QRFP,
QRICH2, RAB11FIP1P1, RAB11FIP3, RAB11FIP5, RAB17, RAB19, RAB20, RAB23, RAB25, RAB28P5, RAB34, RAB3IL1, RAB40A, RAB40AL, RAB43, RAB5CP2, RAET1G, RAG2, RAI1, RAI2, RALGAPA2, RAMP2, RAMP3, RANBP3L, RAP1AP,
RAP1GAP, RAPGEF3, RAPGEF5, RAPH1, RARB, RARG, RARRES2, RASAL1, RASD1, RASD2, RASIP1, RASSF10, RBBP8NL, RBFOX2, RBM22P4, RBM43P1, RBM47, RBMS3, RBPMS, RCBTB1, RECQL5, RELL1, REM1, RET, RETSAT,
RFNG, RFX1, RGL3, RGS5, RGS6, RGS9BP, RHBDF1, RHOB, RHOBTB2, RHOD, RHOV, RHPN1, RIBC1, RILP, RIMBP3, RIMBP3B, RIMBP3C, RIMS4, RING1, RIPK4, RLIMP1, RNF128, RNF148, RNF169, RNF180,
RNF183, RNF185, RNF217, RNF224, RNF225, ROBO4, ROR2, RORC, RPL12P20, RPL12P24, RPL17P17, RPL17P3, RPL21P23, RPL39P40, RPL7AP10, RPL7AP2, RPL7AP65, RPL7L1P12, RPL9P16, RPS15AP36, RPS16P5, RPS6KA2, RRAD, RRAS, RRAS2,
RRBP1, RSPH6A, RSPO4, RSU1P3, RTEL1, RTEL1-TNFRSF6B, RTKN, RTL4, RTL5, RTN4R, RTN4RL2, RUSC2, RXRA, RXRG, S100A1, S100A11P1, S100A13, S100A16, S100A2, S100A5, SACK1A, SACK1B, SACK1G, SACK1H, SALL1,
SAMD11P1, SAMD15, SASH1, SBF1, SBNO2, SCAF1, SCAND3, SCARA3, SCARF2, SCEL, SCMH1, SCN4A, SCN4B, SCNN1B, SCNN1G, SCRIB, SCX, SDC1, SDC2, SDC4, SDCBP2, SDSL, SEC14L2, SELE, SELENOM,
SELENOV, SEMA3B, SEMA3F, SEMA4B, SENP3, SEPTIN10, SEPTIN8, SERINC2, SERPINE1, SERPINH1, SERTAD3, SERTAD4, SFRP4, SFTA3, SFTPD, SGK1, SGMS1, SGMS2, SGPP1, SGSH, SH2D4A, SH2D5, SH3BGRL2, SH3BP4, SH3BP5L,
SH3D19, SH3GL1P2, SH3GL1P3, SH3GLB2, SH3RF1, SH3RF2, SHANK3, SHB, SHC2, SHISA4, SHMT1, SIPA1L2, SIX1, SIX4, SIX5, SKIC2, SKOR2, SLC10A5, SLC10A6, SLC12A4, SLC12A7, SLC12A8, SLC16A11, SLC16A8, SLC16A9,
SLC17A5, SLC19A2, SLC1A1, SLC20A2, SLC25A10, SLC25A15, SLC25A15P3, SLC25A15P5, SLC25A1P5, SLC25A23, SLC25A25, SLC25A29, SLC25A47P1, SLC26A1, SLC26A4, SLC26A5, SLC26A7, SLC27A4, SLC2A10, SLC2A3P2, SLC2A3P4, SLC2A4RG, SLC33A2, SLC34A2, SLC34A3,
SLC35E1P1, SLC39A14, SLC39A7, SLC41A1, SLC44A3, SLC45A4, SLC49A4, SLC4A11, SLC4A2, SLC4A4, SLC5A3, SLC5A4, SLC5A8, SLC66A1LP, SLC6A13, SLC7A2, SLC9A2, SLC9C1, SLCO1B3, SLCO2A1, SLCO4A1, SLFNL1, SLIT3, SLPI, SMAD3,
SMAD6, SMAD7, SMARCA1, SMARCD3, SMCO3, SMG1P6, SMIM1, SMIM10L2A, SMIM5, SMO, SMOC2, SMPDL3B, SMTN, SNAI1, SNED1, SNPH, SNTA1, SNTB1, SNX12, SNX18P10, SNX18P12, SNX18P13, SNX18P1Y, SNX18P25, SNX18P26,
SNX18P3, SNX18P8, SNX18P9, SNX25, SNX25P1, SNX33, SOCS5P4, SOD3, SORBS2, SORCS2, SORD, SOWAHB, SOX17, SOX18, SP6, SPACA5, SPAG17, SPARC, SPARCL1, SPATA18, SPATA20, SPATA25, SPATA2L, SPATA31F1, SPEF1,
SPHK1, SPINT1, SPOCK1, SPR, SPRED1, SPRED2, SPRY4, SPSB1, SPSB2, SPTBN5, SPTLC1P1, SPX, SQSTM1, SREBF1, SRMP2, SRMS, SRPX, SSC4D, SSH3, SSPN, SSX2, ST14, ST6GALNAC2, ST6GALNAC3, STAB2,
STAC, STARD13, STC1, STEAP3, STK16, STK32A, STK36, STOX1, STPG3, STX19, STXBP5L, STXBP6, SUCNR1, SUSD2, SVIL, SVIL2P, SYCE1L, SYCP2L, SYDE1, SYNM, SYNPO, SYPL2, SYTL3, TACSTD2, TAF6L,
TANC1, TAOK2, TAS1R3, TAS2R13, TAS2R15P, TAS2R19, TAS2R20, TAS2R3, TAS2R30, TAS2R43, TAS2R46, TAS2R50, TAS2R63P, TATDN1P1, TBC1D16, TBC1D2, TBC1D22B, TBC1D4, TBCEL, TBX1, TBX15, TBX2, TBX22, TBX3, TCAF1P1,
TCEA3, TCERG1L, TCF20, TCIM, TCN1, TDRD10, TDRD5, TDRKH, TDRP, TEAD1, TEAD2, TEAD3, TEAD4, TECTA, TECTB, TEF, TEK, TEKT4, TENM1, TENM3, TENM4, TENT5B, TFCP2L1, TFE3, TFF3,
TFPI2, TG, TGFA, TGFB2, TGFB3, THAP12P5, THBD, THBS2, THBS3, THPO, THRSP, THSD1, THSD4, THSD7A, TIGD2, TIMP3, TINAGL1, TIPARP, TJP1, TJP2, TJP3, TLCD4, TLE2, TLE6, TLL1,
TLN2, TM4SF1, TM4SF18, TM7SF2, TMC4, TMCC3, TMCO4, TMED7-TICAM2, TMEM115, TMEM117, TMEM121, TMEM125, TMEM129, TMEM139, TMEM14EP, TMEM171, TMEM178B, TMEM185B, TMEM198, TMEM215, TMEM233, TMEM234, TMEM238, TMEM265, TMEM37,
TMEM51, TMEM54, TMEM63B, TMEM86A, TMPPE, TMPRSS11D, TMPRSS11F, TNC, TNFRSF11B, TNFRSF12A, TNK1, TNRC18P1, TNS1, TNS2, TNXB, TOM1L1, TOM1L2, TP53BP2, TP53INP2, TP53TG5, TPBG, TPCN1, TPD52L1, TPMTP2, TPPP,
TPTE, TPTE2, TPTE2P5, TRAF4, TRAK2, TRHR, TRIB1, TRIM17, TRIM47, TRIM55, TRIP10, TRIP6, TRMT61A, TRPC1, TRPC4, TRPC5, TRPC6, TRPM5, TRPV6, TSGA10IP, TSHR, TSKU, TSNARE1, TSNAX-DISC1, TSPAN1,
TSPAN12, TSPAN15, TSPAN4, TSPAN9, TSPEAR, TSPYL6, TSSK1B, TSSK5P, TTC12, TTC23L, TTC41P, TTLL11, TUSC1, TXNRD3, TYRO3P, UBTD1, UBTFL5, UBXN10, UHRF2P1, ULBP2, ULBP3, ULK4P3, UNC119B, UNC13B, UNC5C,
UPF1, URAHP, USP17L11, USP19, USP35, USP43, USP54, UST, UTRN, UTS2R, VASN, VAV2, VCAM1, VCX3B, VEGFA, VEGFC, VN1R108P, VN1R80P, VN1R85P, VPS13D, VPS37D, VSIG2, VSIG8, VSTM4, VWA1,
VWA2, VWA5B2, VWF, VWFP1, WBP1LP2, WDFY3, WDR24, WDR72, WDR81, WDR86, WFDC2, WFS1, WHRN, WLS, WNT9A, WSCD2, WWC1, WWC2, XKR6, YAP1, YBX1P3, YPEL2, ZBED10P, ZBED2, ZBED6,
ZBTB12, ZBTB22, ZBTB4, ZBTB42, ZBTB45P1, ZBTB45P2, ZBTB46, ZBTB47, ZBTB5, ZBTB7B, ZBTB7C, ZC2HC1C, ZC3H12C, ZCCHC12, ZCCHC14, ZDHHC1, ZDHHC23, ZDHHC5, ZER1, ZFHX3, ZFP28, ZFP41, ZFYVE1, ZFYVE9, ZHX2,
ZHX3, ZMIZ2, ZNF112, ZNF132, ZNF185, ZNF204P, ZNF205, ZNF209P, ZNF214, ZNF219, ZNF229, ZNF280A, ZNF282, ZNF300P1, ZNF304, ZNF316, ZNF319, ZNF324, ZNF324B, ZNF33BP1, ZNF354B, ZNF358, ZNF407, ZNF436, ZNF441,
ZNF446, ZNF460, ZNF503, ZNF512B, ZNF608, ZNF628, ZNF629, ZNF652P1, ZNF653, ZNF676, ZNF680P1, ZNF697, ZNF709, ZNF727, ZNF728, ZNF750, ZNF75BP, ZNF75D, ZNF768, ZNF782, ZNF787, ZNF79, ZNF804B, ZNF805, ZNF833P,
ZNF837, ZNF853, ZNF862, ZNF865, ZNHIT2, ZNRF2, ZNRF2P1, ZNRF2P2, ZSCAN1, ZSCAN20, ZSCAN23, ZSCAN31, ZSWIM4, ZSWIM5, ZXDA

Gene set: THYROID (BULK TISSUE)
